Organism: Homo sapiens
Source: Human Phenotype Ontology gene annotations

Genes with this phenotype in their diseases (10):
- COL12A1 (collagen type XII alpha 1 chain): Bethlem muscular dystrophy (ORPHA:610, occasional)
- COL1A1 (collagen type I alpha 1 chain): Classical Ehlers-Danlos syndrome (ORPHA:287, very frequent)
- COL3A1 (collagen type III alpha 1 chain): autosomal dominant Ehlers-Danlos syndrome, vascular type (OMIM:130050); Vascular Ehlers-Danlos syndrome (ORPHA:286, occasional)
- COL5A1 (collagen type V alpha 1 chain): Classical Ehlers-Danlos syndrome (ORPHA:287, very frequent); Ehlers-Danlos syndrome, classic type, 1 (OMIM:130000, 20/20)
- COL5A2 (collagen type V alpha 2 chain): Classical Ehlers-Danlos syndrome (ORPHA:287, very frequent); Ehlers-Danlos syndrome, classic type, 2 (OMIM:130010)
- COL6A1 (collagen type VI alpha 1 chain): Bethlem muscular dystrophy (ORPHA:610, occasional)
- COL6A2 (collagen type VI alpha 2 chain): Bethlem muscular dystrophy (ORPHA:610, occasional)
- COL6A3 (collagen type VI alpha 3 chain): Bethlem muscular dystrophy (ORPHA:610, occasional)
- CTSC (cathepsin C): Papillon-Lefèvre syndrome (ORPHA:678, occasional)
- SLC39A13 (solute carrier family 39 member 13): Ehlers-Danlos syndrome, spondylodysplastic type, 3 (OMIM:612350, 5/7)

Phenotype: Cigarette-paper scars
Thin (atrophic) and wide scars.
Identifier: HP:0001073
Synonyms: Cigarette paper scarring
Parent terms: is a Atrophic scars
